Organism: Homo sapiens
Source: DisGeNET, curated associations
Class: Congenital Abnormality

Associated genes (10):
- INSL3 (insulin like 3): score 0.90; CTD, UNIPROT; 5 papers
- RXFP2 (relaxin family peptide receptor 2): score 0.60; UNIPROT; 1 papers
- CASP3 (caspase 3): score 0.50; CTD; 1 papers
- ATRX (ATRX chromatin remodeler): score 0.41; CTD; 1 papers
- CBL (Cbl proto-oncogene): score 0.41; CTD; 1 papers
- CHRM3 (cholinergic receptor muscarinic 3): score 0.40; CTD; 1 papers
- HSD3B2 (hydroxy-delta-5-steroid dehydrogenase, 3 beta- and steroid delta-isomerase 2): score 0.40; CTD; 1 papers
- BCL2L1 (BCL2 like 1): score 0.30; CTD; 1 papers
- GPX4 (glutathione peroxidase 4): score 0.30; CTD; 1 papers
- PUM1 (pumilio RNA binding family member 1): score 0.30; GENOMICS_ENGLAND; 1 papers

Disease: Cryptorchidism
UMLS: C0010417
